SRY (sex determining region Y)
Homo sapiens, ChEA3 tissue library, adipose

Content: genes co-expressed with the factor in samples of this tissue

Co-expressed genes (300):
RNASEH2CP1, RXFP1, KRTAP1-5, IFNB1, CA9, AC008522.1, MRGPRX3, HDGFP1, CTC-273B12.7, HK2P1, RGMB, IFI6, NEFM, NLGN4Y, COX6A1P2, RP11-366M4.1, ISG15, STAT1, COL6A2, RPL36AP51, COL6A1, RP11-298A10.2, RP4-781L3.1, CH17-12M21.1, PDCD1LG2,
RP11-534L6.3, PFKFB4, SERPINE1, IFITM8P, AKR1B1P7, RPS20P24, CA12, RP11-67P15.1, PPP4R4, RP4-654H19.2, IFIT3, RP11-360D2.2, KISS1R, RP11-216N21.1, GAS6, KRTAP2-3, LY6E, FRMPD4, LDHAP4, TAFA3, IFIT1, PRSS21, STYK1, HERC6, IFNL1,
PSG5, RP11-474G23.1, GAPDHP28, TGFBI, NT5E, HNRNPA1P55, ERO1A, CTD-2666L21.3, RANP1, RPSAP52, PPIAP9, APLN, IL13RA2, PPIAP15, ADH4, RP11-69M1.4, RP11-10F11.2, CT62, PLEKHN1, PLOD2, OAS3, RPL7P13, NTF3, RRAS2, LCE2A,
EVC, IFIT5, GALNT6, RP11-262D11.2, AC011530.4, AC004231.7, FTH1P3, HOXC8, RIGI, CTD-2349P21.1, OAS2, BMPER, RAI14, EIF3IP1, RP11-57G22.1, AC234582.2, FOXD1, PAX3, IL12A, ANXA2P3, ZP4, RPS4Y1, RPL12P26, FTH1P15, AC096582.9,
AC008155.2, ALMS1P1, ENO2, PANX1, RP11-436H11.1, P4HA1, CCND1, FAM20C, DDX3Y, AC008268.2, PPIAP1, RP11-346D6.4, MME, SAMD9, FIBCD1, TMEM171, RP11-509M23.1, OASL, GAPDHP25, RP11-781E19.1, LAYN, CTA-215D11.4, FTH1P12, RPS27P27, RP11-96O20.4,
ARSJ, HOXB9, RP11-312J18.5, PFN1P12, CKLF-CMTM1, RAB3B, FTCD, TENM2, ARID3C, EEF1A1P21, PERM1, AC006539.2, LOX, PGK1, RPSAP1, SSTR1, VEGFC, GUSBP5, RPS24P16, CCL7, CCDC140, RP11-108O10.8, ST20-MTHFS, SLC1A1, HOXB5,
AC003006.7, HELZ2, RP11-57C19.2, CCIN, RPS24P7, GAPDHP58, GAPDHP69, AC008155.1, DNAJB4, SLC16A3, RP11-5P18.10, ZNF816-ZNF321P, CTD-3214H19.4, AFAP1, FOSL1, KCNS2, IFNL4, C12orf75, NPM1P18, RP11-114H7.1, KRT38, GBP3, P4HA2, EGR4, RP11-294L11.1,
NT5C1B, FOXL1, FBN2, RP11-646D13.1, TRIM60P14, PGK2, PLOD1, KRT34, ANXA2P1, IGF2BP2, ESPNL, EN1, RPL23P4, ZNF209P, ZFY, APBA2, JSRP1, AC073621.2, FN1, RP1-15D7.1, CCDC169-SOHLH2, PDIA6, DUX4L50, RP11-1046B16.1, HNRNPA1P52,
PF4V1, NIPAL3, RP11-290H9.2, RPS4XP3, CLDN11, RPS3AP5, HNRNPA1P47, CTD-3138B18.4, RPL7P59, SLC2A1, RP11-341N2.5, VDR, NIBAN2, USP9Y, TMEM158, AC037459.4, UBA52P7, SEC24A, TIMCCP1, TPI1, AC015688.3, RP11-144C15.2, LOXL2, OR1J2, C1DP1,
KCNK2, GAPDHP40, PTPN20CP, PFKP, ABHD14A-ACY1, RPS15AP1, CTD-2342I9.1, LAMC1, CMPK2, RP11-510M2.7, TLCD3A, EIF1AY, HS3ST3A1, WNT5B, HLA-P, UNC93B2, RP11-353H3.1, TMEM132A, RPS2P28, RP5-1106E3.1, RP4-535B20.2, RP11-60C6.5, HAS2, AC008694.2, RP11-126F18.2,
SPATA20P1, FAM86GP, CCBE1, RP11-576C2.1, PRKD1, DDAH1, PDIA5, IFIH1, CDC50A, GDNF, MX1, HAND1, DUX4L37, AC010878.3, MEIS3P2, RP11-395C3.1, CTD-3074O7.11, YEATS2, SLC13A3, ATP1B3P1, PRPH2, RP11-564P9.1, RP11-254G11.1, RP11-364P2.2, CFAP96,
RP11-484D4.3, RP11-630D6.1, DEPDC7, RPL12P33, RFLNA, MARCHF4, RPL6P30, PRKG1, RPSAP61, NIM1K, ODF1, RP11-1212A22.1, C11orf87, RP11-78H18.2, RP11-680H20.1, EMILIN1, RP11-122G18.7, AKR1B1P2, AC107983.4, OR1J4, TRIM61, EEF1A1P26, CGREF1, ADH5P4, RP11-113C12.2
